Organism: Drosophila melanogaster
Source: Gene Ontology annotations
Aspect: molecular function
Evidence codes: IDA direct assay; ISS sequence or structural similarity

Genes annotated directly (3):
- CG14715 (uncharacterized protein): enables, ISS
- Fkbp39 (FK506-binding protein 39kD): enables, IDA PMID:7538962
- Fkbp59 (FK506-binding protein 59kD): enables, ISS PMID:11514552

GO term: FK506 binding
Binding to a 23-membered macrolide lactone FK506.
Identifier: GO:0005528
Parent terms: is a macrolide binding
